C4orf29
Homo sapiens, miEAA, NPInter mature

microRNAs (29):
hsa-miR-204-5p, hsa-miR-548s, hsa-miR-23b-3p, hsa-miR-125a-3p, hsa-miR-513a-3p, hsa-miR-640, hsa-miR-512-3p, hsa-miR-127-3p, hsa-miR-632, hsa-miR-494-3p, hsa-miR-626, hsa-miR-374a-3p, hsa-miR-409-3p, hsa-miR-96-3p, hsa-miR-4288, hsa-miR-374b-3p, hsa-miR-211-5p, hsa-miR-425-3p, hsa-miR-588, hsa-miR-449b-3p, hsa-miR-23a-3p, hsa-miR-369-3p, hsa-miR-520f-3p, hsa-miR-556-3p, hsa-miR-3187-3p,
hsa-miR-346, hsa-miR-130a-3p, hsa-miR-4287, hsa-miR-23c
